Organism: Homo sapiens
Source: Enrichr library Rummagene signatures
Set type: gene sets mined from supplementary tables of open-access papers
Resource: https://rummagene.com/

Labelled down (211):
A2M, AADAT, ABCA4, ABCC3, ACOX2, ACSS3, AHNAK, AKR1C1, AKR1C2, AKR1C3, AKR1C4, ALDH3A1, ALDH5A1, ANK3, ANKH, ANKS1B, AP3B2, APCDD1, AR, ARSG, ATL1, ATP2B4, ATP6V0A4, ATXN1, B3GALT5,
BBS2, BCAM, BCL2L11, BHLHE41, BSN, C3, CA8, CABYR, CACHD1, CACNA2D3, CCDC3, CCDC80, CDCA7, CDH11, CHL1, CHST3, CLCN4, CLSTN1, CMBL, COL12A1, CRY2, CSRNP3, CYB5A, CYP24A1, DCLK1,
DDIT4L, DHCR24, DMBT1, DSEL, DTD1, DTX4, DUSP4, ECM2, EDIL3, EGFR, EHHADH, ENAH, EPDR1, EPHA7, EPHX1, ERLIN2, ESD, F5, FAM107A, FBN1, FKBP5, FKBP9, FN1, FZD3, GATM,
GCLC, GEM, GLG1, GLI3, GPLD1, GPM6B, GPX3, GRIK2, GSTA1, GSTA2, GSTA3, GSTA5, GSTM1, GSTM3, GSTM5, HEY1, HEY2, HGD, HLF, HSPBAP1, HTRA1, IL20RA, IP6K3, ITPR1, KBTBD11,
KBTBD3, KDM3B, LDOC1, LEF1, LRIG3, LRP1, LRP1B, MACROD2, MAGEE1, MANSC1, MAOB, MCTP1, MFAP3L, MMP2, MSH2, MTR, MUC5B, MYH10, MYLK3, NFIB, NHS, NID1, NLRP2, NLRP7, NRCAM,
NSUN7, NUDT4, NUDT6, OVGP1, PANK1, PAPPA, PBX1, PCDHB1, PCDHB11, PCDHB12, PCDHB4, PDE5A, PDE7B, PEBP1, PGBD1, PGBD2, PKD1L3, PLCB2, POLR1B, POR, PPP3CB, PRKDC, PRPF8, PSCA, PTCH1,
PTPRF, RBMS3, RGS5, RHOBTB3, RNF128, RPA1, RPS6KA6, SCPEP1, SELP, SGCB, SHMT1, SIK2, SLAIN1, SLC13A2, SLC16A12, SLC23A2, SLC25A12, SLC25A36, SLC26A7, SLC6A15, SLIT2, SMC1A, SNRNP200, SNTB1, SORBS2,
SORT1, SPARC, SPOCK3, SPRY1, SSPN, SULT1E1, SUMF1, SVOPL, TAS2R19, TAS2R20, TAS2R30, TAS2R31, TAS2R33, TAS2R36, TAS2R43, TAS2R45, TAS2R46, TAS2R50, TDRD1, TET1, TFAP4, TMEM14A, TMEM37, TMEM47, TNFSF4,
TOX, TRAM1L1, TRIM36, TTC28, TUT1, UBE2H, WDR17, WDR7, WNT5A, ZFP36L1, ZRANB3

Set: PMC10191743-1317998.f1.docx-2-Down Genes N 197
Study: PMC10191743
